# HP_ABNORMAL_NAIVE_CD8_T_CELL_PROPORTION

Organism: Homo sapiens
Source: MSigDB 2026.2.Hs, Human Phenotype Ontology

Abnormal naive CD8+ T cell proportion. Abnormal increase or decrease of the naive CD8+ T cell subpopulation, commonly characterized as CD45RA+, CD45RO-, or CD27+, measured as percentage of total CD8+ T cells in the blood, compared to a reference range for a given sex and age-group. These cells are sometimes also characterized as CD62L+ and CCR7+. [PMID:26700072]

Members (10):
- AK2 (adenylate kinase 2)
- IKZF2 (IKAROS family zinc finger 2)
- IRF1 (interferon regulatory factor 1)
- IRF4 (interferon regulatory factor 4)
- ITPR3 (inositol 1,4,5-trisphosphate receptor type 3)
- MAN2B2 (mannosidase alpha class 2B member 2)
- PIK3R1 (phosphoinositide-3-kinase regulatory subunit 1)
- POLD3 (DNA polymerase delta 3, accessory subunit)
- SASH3 (SAM and SH3 domain containing 3)
- SMARCAL1 (SNF2 related chromatin remodeling annealing helicase 1)

Exact source: HP:0410374
